cholinergic neuron rna seq
Homo sapiens, Enrichr library Enrichr Users Contributed Lists 2020

Set type: gene lists contributed by users
Resource: https://maayanlab.cloud/Enrichr

Genes (53):
- BARX2 (BARX homeobox 2)
- MAF (MAF bZIP transcription factor)
- HNMT (histamine N-methyltransferase)
- P2RY1 (purinergic receptor P2Y1)
- PCDHB5 (protocadherin beta 5)
- CENPW (centromere protein W)
- OOEP (oocyte expressed protein)
- HES5 (hes family bHLH transcription factor 5)
- WIF1 (Wnt inhibitory factor 1)
- SCN4B (sodium voltage-gated channel beta subunit 4)
- FAM3A (FAM3 metabolism regulating signaling molecule A)
- BMPER (BMP binding endothelial regulator)
- HAPLN1 (hyaluronan and proteoglycan link protein 1)
- TRPC6 (transient receptor potential cation channel subfamily C member 6)
- GRTP1 (growth hormone regulated TBC protein 1)
- RNF152 (ring finger protein 152)
- CD34 (CD34 molecule)
- RNPS1 (RNA binding protein with serine rich domain 1)
- RGS6 (regulator of G protein signaling 6)
- CDR1 (cerebellar degeneration related 1)
- LAMP5 (lysosome associated membrane protein 5)
- ANO3 (anoctamin 3)
- CWC22 (CWC22 spliceosome associated protein)
- PCNA (proliferating cell nuclear antigen)
- POLR2I (RNA polymerase II subunit I)
- TAC1 (tachykinin precursor 1)
- DRD2 (dopamine receptor D2)
- CPNE9 (copine family member 9)
- BLVRB (biliverdin reductase B)
- HACL2 (2-hydroxyacyl-CoA lyase 2)
- SAMD12 (sterile alpha motif domain containing 12)
- NOG (noggin)
- DRD1 (dopamine receptor D1)
- WWOX (WW domain containing oxidoreductase)
- TOE1 (target of EGR1, exonuclease)
- ZBTB7C (zinc finger and BTB domain containing 7C)
- RASL11B (RAS like family 11 member B)
- GPR88 (G protein-coupled receptor 88)
- HSD17B10 (hydroxysteroid 17-beta dehydrogenase 10)
- ARHGAP24 (Rho GTPase activating protein 24)
- HS3ST1 (heparan sulfate-glucosamine 3-sulfotransferase 1)
- UBTD2 (ubiquitin domain containing 2)
- LIFR (LIF receptor subunit alpha)
- ZKSCAN8 (zinc finger with KRAB and SCAN domains 8)
- KCTD12 (potassium channel tetramerization domain containing 12)
- NXPH3 (neurexophilin 3)
- BAIAP2L2 (BAR/IMD domain containing adaptor protein 2 like 2)
- NRBF2 (nuclear receptor binding factor 2)
- IFIT2 (interferon induced protein with tetratricopeptide repeats 2)
- KRT10 (keratin 10)
- NRTN (neurturin)
- SYT12 (synaptotagmin 12)
- NFKBIL1 (NFKB inhibitor like 1)
